Set: Golgi subcompartment (GO:0098791)
Species: Drosophila melanogaster
Database: FlyEnrichr library GO Cellular Component 2018
Set type: genes annotated to a Gene Ontology cellular component

Genes (98):
alpha-Man-Ia alpha-Man-Ic alpha-Man-IIa alpha-Man-IIb AP-1-2beta AP-1gamma Arf1 ArfGAP1 ArfGAP3 Arfip Arl1 Arl5 ATP7 ATP8A aux beta'COP brn brun CG10365 CG1116 CG15099 CG15814 CG31495 CG31729 CG33635
CG4301 CG45063 CG5510 CG7083 CG9356 CG9981 Charon Chc comt Csas ct Efa6 ergic53 fng g gammaCOP Gga GlcAT-I GlcAT-P GlcAT-S Glg1 GM130 Gmap Golgin104 Golgin84
Gos28 Grasp65 Hpd ICA69 IPIP Lerp lqfR Lrrk Naa60 Nsf2 p115 Pgant35A Pgant9 PGAP2 Pi4KIIalpha Rab1 Rab19 Rab30 Rab32 Rab35 Rab39 Rab40 Rab9 Rab9D Rab9Db
Rab9E Rab9Fa Rab9Fb RabX2 Rich rod sau Scamp Sec22 Sec23 Sec31 Sec71 siz SPoCk step syd Sys1 Syx16 Syx5 Trs33 Tsp68C Vps52 Zw10
